microRNA set: ADIPOQ
Species: Homo sapiens
Database: miEAA, NPInter mature

microRNAs (1):
- hsa-miR-4311
